Organism: Mus musculus
Source: MSigDB 2026.2.Mm, GO biological process

Members (25):
Eme1 Rad52 Nsmce2 Brca2 Zscan4c Rad51 Rad51d Msh2 Gen1 Xrcc3 Ercc1 Dmc1 Smc6 Ercc4 Ankle1 Rad50 Mus81 Mlh1 Msh3 Terf2 Rad51c Tep1 Tert Smc5 Blm

Gene set: GOBP_MITOTIC_RECOMBINATION
mitotic recombination
Exact source: GO:0006312
